Organism: Sus scrofa
Source: Gene Ontology annotations
Aspect: molecular function
Evidence codes: IBA biological aspect of ancestor; IEA electronic annotation; ISS sequence or structural similarity

Genes annotated directly (2):
- NCBP2 (nuclear cap binding protein subunit 2): enables, IBA; IEA
- DCPS (decapping enzyme, scavenger): enables, ISS; IBA; IEA

Genes annotated directly: enables, IEA (4):
- NCBP1 (nuclear cap binding protein subunit 1)
- AGO2 (argonaute RISC catalytic component 2)
- GEMIN5 (gem nuclear organelle associated protein 5)
- NCBP3 (nuclear cap binding subunit 3)

Genes annotated directly: enables, IBA (5):
EIF4E, NCBP2L, EIF4E1B, EIF4E3, EIF4E2

GO term: RNA 7-methylguanosine cap binding
Binding to a 7-methylguanosine group added cotranscriptionally to the 5' end of RNA molecules transcribed by polymerase II.
Identifier: GO:0000340
Synonyms: RNA m7G cap binding
Parent terms: is a RNA cap binding
